Organism: Mus musculus
Source: Mouse Genome Informatics, Mammalian Phenotype annotations of single-gene genotypes

Genes whose perturbation gives this phenotype (9):
- Aph1a (aph1 homolog A, gamma secretase subunit): Aph1a<tm1.1Bdes>/Aph1a<tm1.1Bdes> PMID:15665098
- Disp1 (dispatched RND transporter family member 1): Disp1<tm1Ptch>/Disp1<tm1Ptch> PMID:12421714
- Dll3 (delta like canonical Notch ligand 3): Dll3<pu>/Dll3<pu>
- Dmrt2 (doublesex and mab-3 related transcription factor 2): Dmrt2<tm1Rjo>/Dmrt2<tm1Rjo> PMID:16387292
- Mesp2 (mesoderm posterior 2): Mesp2<tm1Ysa>/Mesp2<tm1Ysa> PMID:9242490
- Pax3 (paired box 3): Pax3<Sp-2H>/Pax3<Sp-2H> PMID:8631247; Pax3<Sp>/Pax3<Sp> PMID:16951257; Pax3<tm1Buck>/Pax3<tm1Buck> PMID:21512107; 2 more
- Prdm1 (PR domain containing 1, with ZNF domain): Prdm1<tm1.1Clme>/Prdm1<tm1.1Clme> PMID:15750184; Prdm1<tm1.1Clme>/Prdm1<tm2Rob> PMID:15750184
- Rtel1 (regulator of telomere elongation helicase 1): Rtel1<tm1Pml>/Rtel1<tm1Pml> PMID:15210109
- Wdr19 (WD repeat domain 19): Wdr19<twto>/Wdr19<twto> PMID:22228095

Phenotype: abnormal dermomyotome development
any structural anomaly of the portion of the embryonic somite that remains after migration of the sclerotomic tissue
Identifier: MP:0004206
Synonyms: abnormal dermamyotome development
Parent terms: is a abnormal myotome development
